neurotrophin signaling pathway
Canis lupus familiaris, Gene Ontology annotations

The series of molecular signals initiated by neurotrophin binding to its receptor on the surface of a target cell, and ending with the regulation of a downstream cellular process, e.g. transcription. Neurotrophins are a family of secreted growth factors that induce the survival, development, and function of neurons.

Identifier: GO:0038179
Synonyms: neurotrophin receptor signaling pathway
Parent terms: is a cell surface receptor signaling pathway; part of cellular response to growth factor stimulus
Child terms with annotated genes: nerve growth factor signaling pathway (8); neurotrophin TRK receptor signaling pathway (5)
Aspect: biological process
Evidence codes: IEA electronic annotation

Genes annotated directly (2):
- NTRK2 (neurotrophic receptor tyrosine kinase 2): involved in, IEA
- NTRK3 (neurotrophic receptor tyrosine kinase 3): involved in, IEA

Further genes annotated to more specific terms (11):
- AKT1S1 (AKT1 substrate 1)
- BDNF (brain derived neurotrophic factor)
- HAP1 (huntingtin associated protein 1)
- KIDINS220 (kinase D interacting substrate 220)
- NGF (nerve growth factor)
- NTF3 (neurotrophin 3)
- NTF4 (neurotrophin 4)
- NTRK1 (neurotrophic receptor tyrosine kinase 1)
- RAPGEF2 (Rap guanine nucleotide exchange factor 2)
- SHOC2 (SHOC2 leucine rich repeat scaffold protein)
- ZFYVE27 (zinc finger FYVE-type containing 27)
